# autosomal dominant disease

Organism: Homo sapiens
Source: Alliance of Genome Resources disease annotations
Further genes annotated only to more specific terms: 1745
Evidence codes: IAGP association of genotype and phenotype; IEA electronic annotation

An autosomal genetic disease that is characterized by the presence of one disease-associated mutation of a gene which is sufficient to cause the disease.

Associated genes (3):
- APOA1 (apolipoprotein A1): implicated, IAGP
- ZNF462 (zinc finger protein 462): implicated, IAGP
- FGFR3 (fibroblast growth factor receptor 3): implicated via orthology, IEA based on Fgfr3 (Mmu)

Identifier: DOID:0050736
Parent terms: is a autosomal genetic disease
Child terms with annotated genes: idiopathic pulmonary fibrosis (53); lacrimoauriculodentodigital syndrome 1 (2); Hailey-Hailey disease (6); multiple endocrine neoplasia type 2A (2); Andersen-Tawil syndrome (1); Frasier syndrome (1); pachyonychia congenita (4); campomelic dysplasia (1); Loeys-Dietz syndrome (9); Costello syndrome (3); Carney complex (2); monilethrix (3); maturity-onset diabetes of the young (21); Charcot-Marie-Tooth disease type 3 (4); congenital adrenal insufficiency (1); familial medullary thyroid carcinoma (2); Ullrich congenital muscular dystrophy (4); autosomal dominant nonsyndromic deafness (73); ADULT syndrome (1); acrokeratosis verruciformis (1); advanced sleep phase syndrome (10); hereditary systemic amyloidosis 2 (1); hereditary systemic amyloidosis 1 (1); Cowden syndrome 1 (1); Bart-Pumphrey syndrome (1); Beare-Stevenson cutis gyrata syndrome (1); Birk-Barel syndrome (1); Birt-Hogg-Dube syndrome (2); Blau syndrome (1); brachydactyly-syndactyly syndrome (1); branchiooculofacial syndrome (1); Brooke-Spiegler syndrome (1); polycystic liver disease (9); spastic ataxia 1 (1); paraganglioma (10); juvenile polyposis syndrome (14); proximal symphalangism (2); tarsal-carpal coalition syndrome (1); multiple cutaneous and mucosal venous malformations (1); multiple synostoses syndrome (4); familial encephalopathy with neuroserpin inclusion bodies (10); Muckle-Wells syndrome (2); Townes-Brocks syndrome (5); autosomal dominant hypophosphatemic rickets (1); visceral heterotaxy 2 (1); Charcot-Marie-Tooth disease axonal type 2JJ (1); myofibrillar myopathy 13 with rimmed vacuoles (1); congenital disorder of glycosylation type IIw (1); developmental and epileptic encephalopathy 112 (1); developmental and epileptic encephalopathy 114 (1); developmental and epileptic encephalopathy 119 (1); developmental and epileptic encephalopathy 120 (1); retinitis pigmentosa 102 (1); retinitis pigmentosa 103 (1); retinitis pigmentosa 104 (1); retinitis pigmentosa 105 (1); retinitis pigmentosa 106 (1); popliteal pterygium syndrome (3); autosomal dominant tubulointerstitial kidney disease (6); Timothy syndrome (4)
